# HP_SHORT_NAIL

Organism: Homo sapiens
Source: MSigDB 2026.2.Hs, Human Phenotype Ontology

Short nail. Decreased length of nail. [PMID:19125433]

Members (19):
- MAU2 (MAU2 sister chromatid cohesion factor)
- MED16 (mediator complex subunit 16)
- IFT43 (intraflagellar transport 43)
- LMNA (lamin A/C)
- IFT140 (intraflagellar transport 140)
- DPYD (dihydropyrimidine dehydrogenase)
- FLNB (filamin B)
- B3GALT6 (beta-1,3-galactosyltransferase 6)
- SOX9 (SRY-box transcription factor 9)
- NPR2 (natriuretic peptide receptor 2)
- IHH (Indian hedgehog signaling molecule)
- NOTCH2 (notch receptor 2)
- WNT10A (Wnt family member 10A)
- PTBP1 (polypyrimidine tract binding protein 1)
- ZMPSTE24 (zinc metallopeptidase STE24)
- IFT122 (intraflagellar transport 122)
- GPC3 (glypican 3)
- HOXA13 (homeobox A13)
- ATP6V0A2 (ATPase H+ transporting V0 subunit a2)

Exact source: HP:0001799
